Organism: Drosophila melanogaster
Source: FlyEnrichr library GO Molecular Function 2018
Set type: genes annotated to a Gene Ontology molecular function

Genes (20):
- Bmcp (bmcp)
- CG16736 (uncharacterized protein)
- CG5002 (uncharacterized protein)
- CG5404 (uncharacterized protein)
- CG6125 (uncharacterized protein)
- CG6928 (uncharacterized protein)
- CG7912 (uncharacterized protein)
- CG9702 (uncharacterized protein)
- CG9717 (uncharacterized protein)
- ClC-b (Chloride channel-b)
- ClC-c (Chloride channel-c)
- Dic1 (Dicarboxylate carrier 1)
- Dic2 (Dicarboxylate carrier 2)
- Dic3 (Dicarboxylate carrier 3)
- Dic4 (Dicarboxylate carrier 4)
- Esp (Epidermal stripes and patches)
- Mpcp1 (Mitochondrial phosphate carrier protein 1)
- Mpcp2 (Mitochondrial phosphate carrier protein 2)
- Nha1 (Na[+]/H[+] hydrogen antiporter 1)
- Prestin (prestin)

Set: inorganic anion transmembrane transporter activity (GO:0015103)
